Organism: Rattus norvegicus
Source: Alliance of Genome Resources disease annotations
Evidence codes: IEA electronic annotation

Associated genes (6):
- Nyx (nyctalopin): implicated via orthology, IEA based on NYX (Hsa)
- Gnat1 (G protein subunit alpha transducin 1): implicated via orthology, IEA based on GNAT1 (Hsa)
- Rho (rhodopsin): implicated via orthology, IEA based on RHO (Hsa)
- Grk1 (G protein-coupled receptor kinase 1): implicated via orthology, IEA based on GRK1 (Hsa)
- Rlbp1 (retinaldehyde binding protein 1): implicated via orthology, IEA based on RLBP1 (Hsa)
- Rdh5 (retinol dehydrogenase 5): implicated via orthology, IEA based on RDH5 (Hsa)

Further genes annotated to more specific terms (12):
Trpv3, Gucy2e, Pde6b, Gnb3, Cabp4, Sag, Cacna1f, Trpm1, Lrit3, Gpr179, Slc24a1, Grm6

Disease: night blindness
A retinal disease that is characterized by difficulty or the inability to see in relatively low light.
Identifier: DOID:8499
Synonyms: nyctalopia
Parent terms: is a retinal disease; is a Vision Disorders
Child terms with annotated genes: hereditary night blindness (16)
